# TET1 (tet methylcytosine dioxygenase 1)

Organism: Homo sapiens
Source: ChEA3, GTEx co-expression library
Content: the 300 genes whose expression follows the factor's most closely across GTEx samples

Co-expressed genes (300):
ZSCAN23, GOPC, U2SURP, MXRA8, PCOLCE-AS1, BICD1, NID2, ABCA10, CEP290, TAS2R20, PLEKHA8, LRCH3, SH3PXD2A, EHBP1, ZNF665, EVC, ABCA8, EPB41L2, FKTN, PRELID3A, EXOSC10, ZNF280D, TTC21B, ZNF354C, CPLANE1,
FER, PRICKLE1, CSNK1G3, GAS2L3, PLAG1, NEK1, LATS1, ANKRD36B, TAS2R5, LGALS1, ZNF445, CEP44, LINC00630, FIGN, TRDMT1, ZZZ3, ZNF644, BNC2, SPIN2A, EGFL8, ZNF678, LAMA4, CYP2U1, TAS2R19, CPSF6,
PTGFR, NR2F2-AS1, DCAF17, AHR, DOCK7, GFRA3, CNTLN, SRRM1, ICE2, ARL10, AHNAK, RUNX1T1, ISLR, KCNQ1OT1, TRMT13, ZNF347, HEMK2, PDGFRL, ARHGEF10, FOXD3, NR3C1, ZBED8, CEP57L1, DUBR, TCF12,
DPY19L4, TAS2R14, SENP7, YEATS2, NRBP2, MAP4K5, EBF2, ZC3HAV1L, HOXC6, QSER1, PCNX4, ZNF283, TAS2R31, MON2, SOCS5, ZMYM4, GNRH1, CTDSPL2, KLHDC1, RBM43, MTAP, GPX8, SMAD5, FKBP7, SHPRH,
TULP3, MEOX2, VPS13C, STARD13, PRIMPOL, FOXD3-AS1, CHD9, APBB2, PMP22, RBM12B, LIMA1, ZNF214, PCOLCE, INVS, ZNF484, AASDH, CARF, KLHL9, DTWD1, PLEKHA4, NPHP3, COL5A1, ZC2HC1A, TERF1, NSD3,
ADGRA2, GLT8D2, LCTL, ZNHIT6, BPTF, SPIN3, LMO7DN, PHLDB1, RASA1, UGDH-AS1, MATN2, NR2F2, ZNF621, LGI4, PRIMA1, NFKBIB, ZXDA, SGCE, CHD6, GEMIN8, SORCS1, PAXIP1-AS2, VIM, ZNF501, XKR4,
GLI1, PYROXD2, VGLL3, ARMCX1, COL28A1, FLRT2, PHIP, CASP8AP2, SEMA4C, POGLUT2, ZNF718, SOX10, INSC, CEP89, FAM156B, ANKRD36, CECR7, ZNF519, ZFP82, ABCA9, ZNF514, ZEB1-AS1, FBN1, PLSCR4, ATP6V0D1,
GPALPP1, COL16A1, ZNF286A, CEP120, HSPA12A, CCDC80, ERCC6L2, SPTBN5, FKBP9, ADAM10, ZNF471, NAV3, ZSCAN30, ZNF528, TRPC1, ZNF260, FRS2, CHL1-AS1, ZDHHC17, LRP1, GCC2-AS1, LRRC58, COL6A4P1, ARHGAP31-AS1, POLK,
STARD4-AS1, NAALADL2, NUCKS1, ZNF311, ZNF221, PHF3, MAP3K7, LINC01473, WDR75, FBXL4, FAM111A-DT, BDP1, MTX3, TRIO, EFEMP2, SCN7A, SLC16A1-AS1, SENP6, METAP1D, FMNL3, FUBP1, CNPY4, LINC00517, UHRF2, SEC24B-AS1,
GABPB2, SLC24A1, ABI3BP, DDA1, OLFML3, BNC2-AS1, RFXAP, KIAA1328, CTPS2, PCDH18, ZNF559, PAPLN, PTPDC1, ZNF527, FSTL1, ZNF491, NF1, MTBP, E2F5, ZNF300, TMX3, VIT, ZNF841, THSD7A, PRX,
ZNF32-AS2, CYTH3, FLNB, KANK4, TEAD1, CEP170, ZNF292, EDA2R, BMP8B, TAF1A, LENG8-AS1, BICC1, ZNF618, SEMA3C, MINDY2, ZNF624, POGZ, ZNF397, HNRNPA1L2, ZC3H6, PROX2, SBF2, PODNL1, MRC2, ZSCAN26,
PCDHGA6, WDFY1, SEPTIN11, RHBDF1, HOXC5, TNPO1, PWWP2B, LMO7DN-IT1, FAM218A, ZDHHC8, KIAA1614, MIEN1, ZNF225, TIMP2, MBTPS2, MTR, CLEC11A, CLDN19, COL6A1, SPRY2, ADD3, ZNF790-AS1, ABCA6, PIBF1, DCAF16
